GO term: protein tyrosine phosphatase activity
Species: Saccharomyces cerevisiae S288C
Database: Gene Ontology annotations
Description: Catalysis of the reaction: protein tyrosine phosphate + H2O = protein tyrosine + phosphate.
Identifier: GO:0004725
Parent terms: is a phosphoprotein phosphatase activity
Child terms with annotated genes: protein tyrosine phosphatase activity, metal-dependent (1); MAP kinase tyrosine phosphatase activity (2)
Aspect: molecular function
Evidence codes: IBA biological aspect of ancestor; IDA direct assay; IEA electronic annotation; IMP mutant phenotype; ISS sequence or structural similarity

Genes annotated directly (10):
- ARR2 (Arr2p): enables, IBA
- LTP1 (tyrosine protein phosphatase LTP1): enables, IDA PMID:15358193; IDA PMID:7629177; IMP PMID:7629177; IEA; 1 more
- MIH1 (putative tyrosine protein phosphatase MIH1): enables, IEA; ISS; IBA; ISS PMID:2649252
- PTP1 (tyrosine protein phosphatase PTP1): enables, IDA PMID:1649172; IEA; IBA
- PTP2 (tyrosine protein phosphatase PTP2): enables, IDA PMID:10523653; IEA; IBA
- PTP3 (tyrosine protein phosphatase PTP3): enables, IDA (part of pheromone response MAPK cascade; has input FUS3) PMID:9224718; IDA (part of negative regulation of cell integrity MAPK cascade) PMID:9224718; IEA; IBA
- SSU72 (RNA polymerase II subunit A C-terminal domain phosphatase): enables, IDA PMID:12660165
- TEP1 (putative phosphatidylinositol-3,4,5-trisphosphate 3-phosphatase): enables, IBA
- YCH1 (phosphatase YCH1): enables, IBA
- YVH1 (tyrosine protein phosphatase YVH1): enables, IDA PMID:1334559; IEA

Genes annotated directly: enables, IEA (7):
- CDC14 (phosphoprotein phosphatase CDC14)
- MSG5 (tyrosine/serine/threonine protein phosphatase MSG5)
- OCA1 (putative tyrosine protein phosphatase OCA1)
- OCA6 (protein-tyrosine-phosphatase)
- PPS1 (tyrosine/serine/threonine protein phosphatase PPS1)
- SDP1 (mitogen-activated protein kinase tyrosine protein phosphatase SDP1)
- YER134C (Mg-dependent acid phosphatase)
